Organism: Homo sapiens
Source: Harmonizome dataset Klijn et al., Nat. Biotechnol., 2015 Cell Line Gene Expression Profiles
Set type: cell line
Association: gene-cell line associations by differential expression of gene across cell lines
Measurement: gene expression by RNA-seq

High expression (488):
GLRX3, ASCC2, GALNT1, SH3BP1, GCOM1, TMOD3, ARHGAP11A, C1QTNF6, C22orf23, SNX31, ELF4, TUFM, EMC4, ARPP19, NET1, WDR11, KATNBL1, AQR, SRC, MAPK6, MIR4721, NFATC2IP, UBE3A, MICALL1, HSF2BP,
CTAGE7P, SPPL2A, PLEKHA1, LOC440434, GATB, AP4E1, CTSH, LPCAT4, CYFIP1, ARHGAP23, IL4R, RABEP2, KLHL3, USP8, INO80C, CARD10, TUBGCP5, MIR4775, PKM, INPP5A, RADX, LPCAT2, PLCXD2, TNFRSF21, NIPA2,
AGPS, TCEAL1, NNAT, PMEPA1, BUB3, S1PR5, ITGA2, CCNYL1, NEK7, ENTPD3, LIMK2, ARHGEF18, TTPAL, LRRC8A, NDFIP2, ADA, SNX5, KATNBL1P6, OTUD1, JPT1, SOX7, EDARADD, EMC7, POLR2M, RPRD1B,
SKIL, AVEN, ABRAXAS2, TRAPPC10, SEC14L2, LEO1, KATNIP, FAM53B, ITCH, GPR157, TASP1, PDXK, FABP5, S100A2, POP1, LYPD3, PSME3, ATP10D, ATE1, AFG2B, BID, NOP10, PIGB, FER1L4, ARPC2,
AMIGO2, SNX33, PLXNA1, PTGES, PODXL, TJP1, ADAM19, XPO6, KRT80, SLC22A20P, PTPRK, MICAL2, DDX52, TINAGL1, SLC37A2, TSC22D1-AS1, COL27A1, MYO1B, MEAK7, SLC12A6, ZNF704, CLMB, JUP, SAMM50, EPN3,
ADAMTS7, FAM199X, COPG2, HERC2P10, TMEM185B, SHC1, FERMT1, TRDMT1, RHOBTB3, TNS4, IFFO2, SIK1, LAMA3, LOC100506411, TMBIM1, DPP8, SNORD43, SLC20A2, DUOX1, USP40, CROT, MAPRE3, JUNB, NSMCE4A, NECTIN1,
BLCAP, PGM2, SMOX, SPNS1, PLXNB2, ACOX1, SYPL1, BCR, ZNF319, MEST, SLC9A1, SEMA3C, AMMECR1, TUFT1, MAP4K3, NAA50, LARP4B, CMYA5, KIF5B, MIR4469, ACER2, DGKH, MGME1, HERC2, HOOK3,
PROSER2, STAP2, INAVA, SIRAL2, SLC7A5, CSNK1G1, RXRA, DNAJA4, PHLDB3, FURIN, TRIP4, GPC1, SPATS2L, PEX13, SLC67A2, CHAD, PUS10, SLC38A9, UPF2, INPP4B, DPM1, KIZ, AAK1, PCDH1, AP1B1,
MRM1, XIAP, GINS1, FHOD3, DNAJC5, NIPAL1, OSTF1, DTX4, PDSS1, REL, RRP1, NRG4, PSMD11, UCHL3, BECN1, DGAT2, FAT2, BRWD3, IKZF2, OGFRP1, DSG2, ACOT11, ITGA6, U2AF1, RTCB,
FZD6, JAG1, PROM2, EIF2S2, CDC123, FBLN1, RANGAP1, SLC29A3, FLJ21408, CHTF8, SERHL, FGD3, RRP7A, PGBD4, PAQR7, TCAP, SDCBP2, ZNF385A, RGS12, N4BP1, CLTB, TGIF2-RAB5IF, EVPL, RAPGEFL1, BOLA2,
RHOBTB2, AFAP1L2, CMTM1, GNA15, SYTL4, ABHD3, PAG1, LOC100507546, PLB1, ANKRD65, ANKLE2, AOC2, NUFIP2, SNORD17, PSCA, RAB5IF, ENTPD7, ARHGAP27, PDZK1, C1RL-AS1, PYGL, SPICE1, TMC7, PFKP, MIR1281,
CHMP4B, GIPC1, NF1, WDR37, PI4KAP1, EIF3C, FMR1-AS1, SACK1D, GOLGA7B, HIC2, ACP6, POMK, ZMYND11, ARL15, FAM3C, SNORD125, UPK2, PCTP, DAAM1, SLC3A2, ABCA1, FLNB, RNF149, CBX6, MBOAT7,
TMEM185A, C1orf74, S100A11, HERC3, MOB4, GNB5, RPS19BP1, PES1, CRCP, PI4KAP2, IDI2, FAN1, MIR3653, RIPK4, TBC1D10A, RNF170, ARHGEF3, RBFOX2, SDC1, C1QL3, COXFA4L3, ATRN, UTP6, HSPA14, DCAF13P3,
KCNK6, RAB5C, NPTN, PLEK2, ANAPC4, CUL2, ZNF488, LAMC2, C3orf52, SLC30A1, YME1L1, MORF4L2, MIR3176, FNTA, ZC3H8, IFITM10, UPF1, TRPM7, BLOC1S6, APOL6, YWHAB, ZDHHC20, LNPEP, FAM151A, HSP90AA4P,
B4GALT1, GMIP, MAP3K9, PDLIM1, JCAD, MOCS3, EEF1AKMT2, ARMCX5, RPH3AL, COTL1, PCSK6, FASTKD2, GTPBP4, MAST4, SPOCK1, ERMP1, DOCK6, SLC31A2, GALNT2, SERINC2, GATA3, ARHGAP21, SCARNA15, C10orf88, RAB22A,
MIR1915HG, ITGB1, RGS19, JOSD2, USP50, UTP15, SIDT1, ARL5B, DPY19L4, ITGB4, SLC26A2, FBXO22, LIMA1, LCLAT1, KCNN4, PLRG1, SLC35G1, LOC389831, PLS3, TBC1D2, CNTD1, MYH16, TRIOBP, FOSB, LOC100132240,
C1orf116, POLB, EXOC6B, PGGT1B, NAA20, ENOX2, LRRC8C, WDR44, ZRANB1, WIPF2, PITPNB, MECOM, VILL, KRR1, FKBP1A-SDCBP2, MTHFSD, LOC100131373, FLNB-AS1, PROSER2-AS1, ARAP3, SDSL, DTWD1, AMZ1, FAM91A1, ARHGAP11B,
NDST1, NSMCE3, TK2, LAMB3, HOMER1, ADAM10, BCAT2, ARAP2, LPAR2, CDC42EP4, CAV1, RABGAP1L, CRYBG2, IRF3, PTK2, ALDH1A3, TEFM, ZNF185, MTMR3, COL17A1, RAET1G, RRS1, SLC7A6, AP3B1, TBC1D2B,
VPS35, STAT6, TEF, TRADD, NUP50, PPP4R4, NUAK1, LIPA, ARFGEF1, CSTB, PSMD3, POLR3H, GOSR1, MIEF1, STARD3, TNFRSF1A, C2CD2, PARD6G, PPP1R3D, MORC3, HDAC10, ADM5, COMT, SLC16A5, GART,
SLC19A1, RPL9, LAD1, COMMD8, SLC2A9, TAOK1, SH2B1, BRCA2, POLR2F, CDH1, FAABTP, RANBP6, HSPA1L

Low expression (574):
RORA PTGR2 BBOF1 CATSPER2 DNAJC6 NOMO3 B3GAT3 TUBA8 NHLH1 UBE2D4 NUDT6 NFKBIL1 HLA-F MESP1 LOC389765 NAALADL1 KANSL1-AS1 LOC100507501 TCEANC NPIPA3 LOC100289098 ALDH6A1 CYP3A7 ARRB2 GSTM1
LINC00667 RTN3 DCP1B OTUD5 DVL2 MAK HAGH CATSPER2P1 DENND5B CUTA CDCA7L CLUL1 EFR3B SEPTIN4 TENT5B NREP ACVR2B-AS1 LOH12CR2 MICU1 NDST2 NPRL3 CARHSP1 THOC6 MIR570HG ASRGL1
GARIN1A LOC730098 BEND3P3 CFAP20DC FUT2BP TP53I13 PNCK PARD3B VWA5A RNASEH1-DT TBC1D15 MIR1282 GFOD3P GPANK1 SERF2 LPIN2 COLQ TCP10L PEMT SAXO4 STX1B DENND10P1 LOC100506518 ZNF580 SLX4
FGF2 MIR3911 BDNF-AS SEPTIN1 NHLRC4 MLST8 ZNF174 LINC01144 MAGI2 SCN8A ALDH7A1 STARD4-AS1 DENND10 APIP HCFC1R1 SIPA1 C1QL4 SNORD119 ATPAF1 TBX10 CNNM2 ARL14EP CCDC30 TSPAN18 NPIPA2
POLR2J4 HNRNPA3P1 ELK1 RNF5P1 ENO1-AS1 TP53I11 ETV1 MINAR1 VPS52 KCNN1 TMEM53 LRRC75A CAMTA1 ENTREP3 FCER1G H2AC15 ABLIM2 MGARP TMEM187 MTFR1L BSDC1 PIPOX CD37 POPDC2 VKORC1
AGTPBP1 ZNF263 LOC100289495 SKOR1 CSNK2B GRB10 PPP2R5D SOX12 SCMH1 RTN4RL2 EFCAB12 PDCD4-AS1 ZNF213 TBC1D10C NRXN2 SERF2-C15ORF63 SLC35E2A SH2D3C ZNF438 IFI27L1 SLC16A1-AS1 DECR2 DRC1 ECI1 CIDEC
ANKRD53 INPP5K SLC25A6 NICN1 NKAPD1 NUCB1 TRIM52-AS1 SLC24A5 NUDT3 DNAH11 KLHDC9 PNRC1 KIF9-AS1 MCUR1 BAG6 IFT140 ZSCAN32 LINC00957 JMJD8 MAN1B1-DT LIPT1 POMT1 SSC5D HSD17B8 LOC100130219
APOO STXBP1 WDR24 C8orf82 ALDH8A1 OGG1 BICRAL FAM131A RNF157-AS1 ZNF318 FBXL16 APBB1 GANAB DPY19L2P3 MEIG1 AMDHD2 KIF17 SLC25A45 NONO NT5M HCG11 ANKRD13C-DT LOC100507412 PELI2 IFT172
UCK1 COX8A M1AP THAP9-AS1 PPOX CEP68 SNORD1A ATAT1 ADHFE1 SNRNP27 GGA2 JUND SNX15 MTRFR FAM20A TECTA KDM4A H1-10 RRAGC IFT38 ATG16L2 GRAMD1A DPF2 RANBP9 TMEM179B
VAMP2 RAB40B H2BC17 RAB11FIP3 MXI1 LZIC NR3C2 LOC100507634 SYBU PRKAR2B NPAS1 SIRT3 PPP3CB DNAJC4 TMEM256 RXRB USP13 KCTD6 FAM171A1 ST3GAL3 LOC100129033 CLCC1 LRIG1 RASA4CP RWDD2A
RIMOC1 APLN SPAG7 ZNF300 OSBPL6 STUB1 SNORD46 ANPEP LRRC41 TGFB3 AASDH CSTPP1 FGD5 FAM220A SCG2 IDH1-AS1 PKN1 ENO2 HCG25 IFT122 LDHAL6A ZSWIM5 TAF10 WIPI2 PPP2R3B
USP4 TXNDC16 SRP54-AS1 NRSN2 IDH2 CYP2U1 UBA1 MIR616 SLC26A4 FKBP5 SNORA66 SNORA75 KCTD20 TIGD3 KDM4A-AS1 ASTN2 GPBP1L1 RNASEH2C LOC100506990 SRSF11 RNF5 CDAN1 ATPAF2 PXK CIDECP1
ANKRD12 GJC2 LAGE3P1 MRPS18B NAIP RUMY4 CBLN3 CZIB SIK3 FRA10AC1 ACACB BRD2 WDR45 MTCH2 MKLN1 SRRM5 STARD4 B3GNT1 PARP6 ACOX2 ZNF674-AS1 CUEDC2 UAP1L1 TTC9C LOC283887
CCDC112 FAM86JP MACROD1 GUSBP4 YBX2 ABCB6 GK RNASEK-C17orf49 PLEKHA4 OARD1 CEMP1 UBE2L6 ICOSLG MYO1G ZSCAN16-AS1 ZC3H6 UNKL GAB2 RP9P MEAF6 PITHD1 ALDH2 ZBTB22 RWDD1 ZNF428
KLHL27 ARL4A RRAGD BCKDK FAM78A ARHGEF10 AMOT ARL2-SNX15 STK40 KDM6A CLGN AQP11 LOC100506124 FBXO36 SLC35E2B PHF21A SCAF8 LRRC37A3 DPM3 BGLAP WDTC1 NLRC3 SYNGR3 ZNF184 RGS9BP
HPS1 LRGUK MUC1 LRTOMT SNORA41 CARMIL3 MAD2L2 FAHD2A LOC645513 LOC100653247 PRR34-AS1 ZBTB20 PPIH ICMT-DT NUCB2 ATP5MC2 MTMR12 HSF2 AMPD1 STRADB ZNF213-AS1 PDE2A FAM131B IRF7 GUCA1B
UBE2J1 CNPY3 CENPQ SPTBN4 PHACTR1 PCSK4 PRR34 TBC1D25 RUBCN CDK16 CYB5R5 FBXO42 DNAJC27-AS1 CAMK2A MMP24 TLN2 NME3 GPR156 SLC25A33 TRIM46 TMEM59L TRIM69 SF3B2 GNAL SOS1-IT1
FKBP10 BEGAIN MOAP1 SECISBP2L ZMYM4 ZFX CHN1 COLGALT2 CTH PARGP1 LOC171391 DUSP22 MNMIP1 PTMS PGM5P2 ZC3H7A GTF2H2C_2 FAM8A1 SOD2 GTF2H2 RP9 IGBP1 TMEM220 EFHC1 ADAMTS4
CDKN2C CCNI2 ACAT1 STMN1 GLO1 PER1 FAM149B1 SNORD59A ZBED1 KAT5 ABHD14B MAP7D2 VEGFB LYG1 CD79A CHMP2A POLA1 RNF214 CYB5D1 GRAMD1B SNTB1 RAB1B PNPLA7 F2R ATG13
LOC100507033 TRPT1 LRP2BP VPS37D ARHGAP17 AP4M1 ITGB2 ATP6AP1L TSPYL2 METTL22 GAMT PDHB SRP72 CLYBL WDR76 LINC01278 MPHOSPH9 RECK ABCA3 TPK1 ADORA2A TMEM186 INE2 PKN3 SLC37A4
GABARAP ING2 LRRC37B YTHDF2 LOC730101 STX5 VCF2 TBL1X MICA P4HA1 LTB FAM86B3P CHST5 MIR922 SUPV3L1 PLEKHG4B NELFE SAXO2 CHD5 C1QL1 FAAHP1 CNNM3-DT DNAI7 ZRSR2 MDC1
DMAP1 AHI1 SAP30 HHIPL2 BATF3 ZNF106 CCDC146 PPFIA4 ZFYVE19 PTPN18 ALOX12B KLHDC3 ZNF674 FLVCR1-DT STON1-GTF2A1L KAZALD1 IL17RC GKAP1 PMS2P5 SUGCT FCMR PKD1P1 ZCCHC17 NDUFB10 C11orf71
POLA2 ATP6V1G2 C1QTNF3 TAMALIN HIGD2A C16orf95 PSD AGO3 CASTOR3P TMEM225B JADE1 SERTAD2 SNRPC NDUFS8 OSCP1 HCP5 FRS3 PALD1 MIR4691 BRD3OS ZC2HC1C CNKSR3 ZNF136 FLOT1

Gene list: UM-UC-1
cell line derived from urinary_tract (Cancer Cell Line Encyclopedia)
